# papillary muscle hypertrophy

Organism: Mus musculus
Source: Mouse Genome Informatics, Mammalian Phenotype annotations of single-gene genotypes

increased bulk size of any of the ventricular papillary muscles due to cell enlargement

Genes whose perturbation gives this phenotype (1):
- Tnnc1 (troponin C, cardiac/slow skeletal): Tnnc1<tm1.1Jrpi>/Tnnc1<tm1.1Jrpi> PMID:26304555; Tnnc1<tm1.1Jrpi>/Tnnc1<+> PMID:26304555

Identifier: MP:0010569
Synonyms: hypertrophic papillary muscle
Parent terms: is a increased papillary muscle size
